# L-gulonolactone oxidase activity

Organism: Xenopus tropicalis
Source: Gene Ontology annotations
Aspect: molecular function
Evidence codes: IBA biological aspect of ancestor; IEA electronic annotation

Catalysis of the reaction: L-gulono-1,4-lactone + O2 = L-xylo-hex-3-ulonolactone + H2O2.

Genes annotated directly (1):
- LOC101733882 (L-gulonolactone oxidase): enables, IEA; IBA

Identifier: GO:0050105
Parent terms: is a oxidoreductase activity, acting on the CH-OH group of donors, oxygen as acceptor
